Bryant-Li-Bhoj neurodevelopmental syndrome 2
Homo sapiens, GenCC gene-disease validity submissions

Identifier: MONDO:0030607

Genes (1):
- H3-3B (H3.3 histone B): moderate (autosomal dominant, G2P) PMID:33268356; strong (autosomal dominant, PanelApp Australia) PMID:33268356
